Organism: Xenopus tropicalis
Source: Alliance of Genome Resources disease annotations
Evidence codes: IEA electronic annotation

Associated genes (1):
- sftpa (surfactant, pulmonary-associated protein A): implicated via orthology, IEA based on SFTPA1 (Hsa)

Disease: interstitial lung disease 1
An interstitial lung disease characterized by a progressive remodeling of the alveolar interstitium that has material basis in heterozygous mutation in the SFTPA1 gene on chromosome 10q22.
Identifier: DOID:0060941
Synonyms: ILD1; SFTPA1-RELATED CONDITION
Parent terms: is a autosomal dominant disease; is a autosomal recessive disease; is a interstitial lung disease
